Gene list: AIMP2
Species: Homo sapiens
Database: Harmonizome dataset Pathway Commons Protein-Protein Interactions
Description: aminoacyl tRNA synthetase complex-interacting multifunctional protein 2. The JTV1 gene is located on chromosome 7p22 flanked by two genes, HRI and PMS2. JTV1 and HRI overlap slightly and are arranged in a tail-to-tail fashion. JTV1 and PMS2 are separated by approximately 200 base pairs and are arranged head-to-head. JTV1 is transcribed in the opposite direction compared to HRI and PMS2. The function of the JTV1 gene product is unknown. [provided by RefSeq, Jul 2008] (NCBI Entrez Gene Database, 7965)
Link: http://www.ncbi.nlm.nih.gov/gene/7965
Set type: interacting protein
Association: protein-protein associations from low-throughput or high-throughput protein-protein interaction data
Measurement: association by data aggregation

Genes (1499):
A1CF, AAK1, AARS1, ABCD3, ABCE1, ABCF1, ABT1, ACACA, ACAT1, ACLY, ACO2, ACOT13, ACOT8, ACOT9, ACOX1, ACP1, ACSM3, ACTB, ACTBL2, ACTC1, ACTL6A, ACTN4, ACTR2, ACTR3, ADAMTSL4,
ADD1, ADD3, ADGRV1, AFDN, AGBL1, AGFG1, AGRN, AHNAK, AIFM1, AIMP1, AK2, AKAP1, AKAP8, AKR1C1, AKR7A2, ALB, ALDH18A1, ALDH1B1, ALDH3A2, ALDOA, ALKBH5, ALYREF, ANKHD1, ANKRD17, ANP32A,
ANP32B, ANXA1, ANXA2, AP2A1, AP2A2, AP2B1, AP2M1, AP2S1, APC, APEX1, API5, APOB, APOBEC3C, APOE, APP, APRT, AQR, ARF5, ARF6, ARFGEF2, ARG1, ARHGEF1, ARHGEF17, ARHGEF2, ARL2,
ARPC3, ARPC4, ARRB1, ASAH1, ASCC3, ASF1A, ASNS, ASPH, ATAD3A, ATIC, ATP2A2, ATP5F1A, ATP5F1B, ATP5F1C, ATP5F1D, ATP5ME, ATP5PB, ATP5PD, ATP5PO, ATP6V1B2, ATXN2L, AUH, AURKA, AURKB, AXIN1,
AZI2, BACH1, BAG2, BAG3, BAG6, BANF1, BBS9, BCAP31, BCAS2, BCLAF1, BEX3, BIRC2, BLOC1S4, BLVRB, BMP2K, BMS1, BOLA2, BRME1, BROX, BUB3, BUD23, BUD31, BYSL, BZW2, C19orf53,
C1QBP, CACYBP, CAD, CALCOCO2, CALD1, CALR, CAMK1D, CAMK2D, CAMK2G, CAMKK2, CAMSAP2, CAMSAP3, CAND1, CAP1, CAPN1, CAPNS1, CAPRIN1, CAPZA1, CAPZB, CAT, CAVIN1, CAVIN3, CBL, CBX3, CCAR1,
CCDC124, CCDC77, CCDC86, CCDC88C, CCNT1, CCT2, CCT3, CCT4, CCT5, CCT6A, CCT7, CCT8, CD2AP, CDC14A, CDC42, CDC42EP1, CDC5L, CDK1, CDK17, CDK2AP1, CDK3, CDKN2AIP, CELF1, CELF2, CEP126,
CEP170P1, CFAP410, CFL1, CHCHD1, CHCHD3, CHD3, CHD4, CHLSN, CHMP2A, CHMP4B, CIRBP, CKAP4, CKAP5, CLASP2, CLIC1, CLIC2, CLIC5, CLNS1A, CLPB, CLTA, CLTB, CLTC, CMYA5, CNBP, CNN2,
CNOT1, CNP, COASY, COBLL1, COL17A1, COL8A1, COLGALT1, COMT, COPA, COPB1, COPB2, COPE, CORO1B, CORO1C, CPNE1, CPSF1, CPSF2, CPSF3, CPSF6, CPSF7, CPT1A, CRKL, CROCC, CRYBG1, CSDE1,
CSE1L, CSNK1A1, CSNK1D, CSNK1E, CSNK2A1, CSNK2B, CSTF1, CSTF2, CSTF3, CTCF, CTNNA1, CTNNB1, CTNND1, CTSD, CTSH, CWF19L1, CYCS, DAB2, DAP3, DARS1, DARS2, DAZAP1, DBN1, DBR1, DCD,
DDB1, DDOST, DDR1, DDRGK1, DDX1, DDX17, DDX18, DDX20, DDX21, DDX23, DDX27, DDX28, DDX39B, DDX3X, DDX3Y, DDX42, DDX46, DDX47, DDX5, DDX50, DDX54, DDX55, DDX56, DDX6, DEAF1,
DECR1, DECR2, DHCR24, DHRS2, DHX15, DHX16, DHX30, DHX38, DHX8, DHX9, DIAPH1, DIAPH3, DIMT1, DIS3, DKC1, DLAT, DLD, DLST, DNAH1, DNAJB1, DNAJC10, DNAJC13, DNAJC7, DNAJC9, DNM2,
DNMT1, DPY30, DRG1, DSC1, DSG1, DSN1, DSP, DST, DTYMK, DUS3L, DYNC1H1, DYNC1I2, DYNC1LI1, DYNC1LI2, DYNLL1, DYNLL2, E2F1, EBNA1BP2, ECPAS, EDC4, EEA1, EEF1B2, EEF1D, EEF1E1, EEF1G,
EEF2, EFTUD2, EGFR, EHHADH, EIF1B, EIF2AK2, EIF2S1, EIF2S2, EIF2S3, EIF3A, EIF3B, EIF3C, EIF3D, EIF3E, EIF3F, EIF3G, EIF3H, EIF3I, EIF3K, EIF3L, EIF3M, EIF4A1, EIF4A3, EIF4B, EIF4E,
EIF4G1, EIF4G2, EIF4H, EIF5, EIF5B, ELAVL1, EMD, EMG1, EML4, ENKD1, ENO1, EPB41, EPB41L1, EPB41L2, EPN1, EPPK1, EPRS1, EPS15, EPS15L1, EPS8, ERH, ERI1, ERI2, ERLIN1, ERLIN2,
ESD, ESF1, ESYT1, ESYT2, ETF1, EWSR1, EXOSC10, EXOSC4, EXOSC5, EXOSC6, EZR, FAM110B, FAM120A, FAR1, FARP1, FARSB, FASN, FASTKD2, FAU, FBL, FBXO22, FCF1, FDFT1, FEN1, FER,
FERMT3, FGB, FGFBP1, FHL3, FHOD1, FIP1L1, FKBP4, FLG2, FLII, FLNA, FLNB, FLNC, FLOT1, FLOT2, FMR1, FN1, FRG1, FSCN1, FUBP1, FUBP3, FUS, FXR1, FYTTD1, G3BP1, G3BP2,
G6PD, GAK, GALE, GALK1, GANAB, GAPDH, GAR1, GART, GCN1, GDI2, GEMIN4, GEMIN5, GIPC1, GLRX3, GLUD1, GMPS, GNAI3, GNB1L, GNL2, GNL3, GOLGA2, GOLGA7, GOLGB1, GP1BB, GPATCH4,
GPKOW, GPRC5A, GRB2, GRB7, GRIA4, GRWD1, GSK3A, GSK3B, GSN, GSTK1, GSTO1, GSTP1, GTF2B, GTF2E1, GTF2E2, GTF2I, GTF3C1, GTF3C2, GTF3C4, GTF3C5, GTPBP1, GTPBP10, GTPBP4, GUF1, GVINP1,
GYS1, H1-0, H1-1, H1-10, H1-2, H1-3, H1-4, H1-5, H2AC1, H2AZ2, H2BC11, H2BC12L, H2BC13, H3-3A, H3-4, H4C6, HACD3, HADHA, HADHB, HARS1, HARS2, HBA2, HBE1, HBG1, HBG2,
HBZ, HDAC1, HDAC6, HDLBP, HEATR1, HEBP1, HERC1, HEXIM1, HEXIM2, HIP1, HIP1R, HIRA, HK2, HKDC1, HLTF, HMGA1, HMGB1, HMGB2, HMGB3, HMMR, HNF4A, HNRNPA0, HNRNPA1, HNRNPA2B1, HNRNPA3,
HNRNPAB, HNRNPC, HNRNPD, HNRNPDL, HNRNPF, HNRNPH1, HNRNPH2, HNRNPH3, HNRNPK, HNRNPL, HNRNPLL, HNRNPM, HNRNPR, HNRNPU, HNRNPUL1, HNRNPUL2, HP1BP3, HPSE, HRNR, HS2ST1, HSD17B10, HSD17B4, HSDL2, HSP90AA1, HSP90AB1,
HSP90B1, HSPA1B, HSPA4, HSPA5, HSPA8, HSPA9, HSPB1, HSPD1, HSPE1, HSPG2, HSPH1, HTATSF1, IARS1, IDI1, IDS, IFI16, IGF2BP1, IGF2BP2, IGF2BP3, IGF2R, IGHG1, IK, IKBKE, ILF2, ILF3,
ILK, IMMT, IMP3, IMPDH2, INPPL1, IPO4, IPO5, IPO7, IQCB1, IQGAP1, IQGAP3, IST1, ITGA4, ITGA5, ITGAV, ITGB1, ITGB4, ITSN2, JUP, KANK2, KARS1, KCNAB2, KCTD12, KDR, KHDRBS1,
KHSRP, KIDINS220, KIF2C, KLB, KLC2, KLHL40, KPNA2, KPNB1, KRT1, KRT10, KRT13, KRT14, KRT15, KRT16, KRT17, KRT18, KRT19, KRT2, KRT31, KRT4, KRT5, KRT6A, KRT6B, KRT7, KRT73,
KRT77, KRT78, KRT8, KRT80, KRT9, KTN1, LAD1, LAGE3, LAMA5, LAMB2, LARP1, LARP4, LARP4B, LARS1, LASP1, LCP1, LDHA, LDHB, LGALS1, LGALS3BP, LIG3, LIMA1, LIN7C, LMNA, LMNB1,
LMO3, LNX1, LONP1, LRBA, LRPPRC, LRRC47, LRRC59, LRRFIP2, LSG1, LSM1, LSM12, LSM14A, LSM14B, LSM2, LSM3, LSM4, LSM6, LSM7, LUC7L, LUC7L2, LUC7L3, LYAR, LYPLA1, LYZ, MACF1,
MACROD1, MACROH2A1, MAGOH, MAGT1, MAP1B, MAP1S, MAP2, MAP3K11, MAP4, MAP4K4, MAPK1, MAPK14, MAPK8, MAPRE1, MARCKS, MARCKSL1, MARK1, MARK2, MARK3, MARK4, MARS1, MATR3, MAX, MBNL1, MCF2L,
MCM2, MCM3, MCM5, MCM6, MCM7, MDH2, MDN1, ME2, MED1, MELK, MEMO1, MET, METTL1, MGME1, MICU1, MICU2, MIF, MLEC, MOGS, MPG, MPHOSPH10, MPO, MPP1, MRE11, MRM1,
MRPL11, MRPL12, MRPL13, MRPL15, MRPL16, MRPL18, MRPL19, MRPL40, MRPL41, MRPL48, MRPL9, MRPS11, MRPS12, MRPS14, MRPS15, MRPS16, MRPS17, MRPS18B, MRPS18C, MRPS2, MRPS23, MRPS26, MRPS27, MRPS28, MRPS31,
MRPS34, MRPS35, MRPS6, MRPS7, MRPS9, MRTO4, MSH2, MSH6, MSN, MTDH, MTFMT, MTHFD1, MTHFD1L, MTREX, MVP, MYBBP1A, MYC, MYH10, MYH2, MYH9, MYL12B, MYL4, MYL6, MYO18A, NAA15,
NAA38, NACA, NAP1L1, NAPA, NAPG, NARF, NARS1, NARS2, NAT10, NCAPD3, NCBP1, NDUFA2, NDUFA5, NDUFA9, NDUFS1, NDUFS3, NDUFV2, NECAP2, NEDD8, NELFA, NELFB, NELFCD, NELFE, NFATC2IP, NHP2,
NIP7, NIPSNAP1, NME1, NME2, NMT1, NOA1, NOB1, NOC2L, NOC3L, NOC4L, NOL8, NOLC1, NOM1, NONO, NOP14, NOP16, NOP2, NOP53, NOP56, NOP58, NOP9, NPLOC4, NPM1, NQO1, NQO2,
NRF1, NSRP1, NSUN2, NTPCR, NUAK1, NUCLEOLIN, NUDC, NUDT21, NUFIP2, NUMA1, NUP155, NUP188, NUP205, NUP210, NUP214, NUP93, NUSAP1, NXF1, OGT, OLA1, OTUD4, P4HB, PA2G4, PABPC1, PABPC4,
PABPN1, PAFAH1B2, PAFAH1B3, PAICS, PARN, PARP1, PATL1, PBXIP1, PCBP1, PCBP2, PCM1, PCMT1, PCMTD2, PCNA, PDAP1, PDCD10, PDCD5, PDCD6IP, PDCD7, PDF, PDHA1, PDHB, PDIA4, PDIA6, PDLIM5,
PDPK1, PECR, PEG10, PEG3, PELP1, PES1, PFDN2, PFKL, PFKP, PFN1, PGAM5, PGD, PGK1, PHB1, PHB2, PHF5A, PHGDH, PI4KA, PICALM, PIGK, PIK3R2, PIM1, PIMREG, PIN1, PIP4K2A,
PKM, PKN1, PKN2, PKP3, PLCD3, PLEC, PLK1, PLOD1, PLRG1, PML, PMVK, PNN, PNO1, PNP, PNPLA6, POLD1, POLD2, POLD3, POLDIP3, POLR1A, POLR1C, POLR1G, POLR2A, POLR2B, POLR2C,
POLR2E, POLR2H, POLR2I, POLR3A, POLR3C, POLR3D, POLRMT, POP1, POP4, POP5, PPA1, PPIA, PPID, PPIH, PPIL1, PPIL4, PPL, PPP1CA, PPP1CB, PPP1CC, PPP1R10, PPP2CA, PPP2R1A, PPT1, PRDX1,
PRDX2, PRDX3, PRDX6, PRKAA1, PRKAA2, PRKAB1, PRKAB2, PRKACA, PRKAG1, PRKAG2, PRKCA, PRKCB, PRKCD, PRKCI, PRKCSH, PRKDC, PRKN, PRMT1, PRMT5, PRP4K, PRPF19, PRPF3, PRPF31, PRPF4, PRPF6,
PRPF8, PRPS2, PRRC2A, PRRC2C, PSMA1, PSMA2, PSMA3, PSMA4, PSMA5, PSMA6, PSMA7, PSMB1, PSMB2, PSMB3, PSMB4, PSMB5, PSMB6, PSMC1, PSMC2, PSMC3, PSMC4, PSMC5, PSMC6, PSMD1, PSMD11,
PSMD12, PSMD13, PSMD2, PSMD3, PSMD4, PSMD9, PSME1, PSME3, PSMG1, PSMG2, PSPC1, PTBP1, PTBP2, PTBP3, PTCD1, PTCD3, PTGES3, PTK2B, PTPN11, PTPN23, PTRH2, PUF60, PUM1, PUM3, PUS1,
PUS7, PUS7L, PYCR1, PYCR3, QARS, QKI, RAB10, RAB11B, RAB35, RAB5C, RAB7A, RAC1, RAC2, RACK1, RAD50, RAE1, RALY, RAMAC, RAN, RANBP1, RANBP2, RANGAP1, RAP1B, RAP2B, RARS1,
RARS2, RASAL3, RAVER1, RB1CC1, RBBP4, RBBP7, RBM10, RBM12, RBM14, RBM15, RBM17, RBM19, RBM22, RBM26, RBM27, RBM3, RBM39, RBM4, RBM42, RBMS1, RBMX, RCC1, RCC2, RECQL, RFC1,
RFC2, RFC3, RFC4, RFC5, RNASEH1, RNH1, RNMT, RNPC3, RPA1, RPA2, RPL10, RPL10A, RPL11, RPL12, RPL13, RPL13A, RPL14, RPL15, RPL17, RPL18, RPL18A, RPL19, RPL21, RPL22, RPL23,
RPL23A, RPL24, RPL26, RPL26L1, RPL27, RPL27A, RPL28, RPL29, RPL3, RPL30, RPL31, RPL32, RPL35, RPL35A, RPL36, RPL36A, RPL37, RPL37A, RPL38, RPL4, RPL5, RPL6, RPL7, RPL7A, RPL8,
RPLP0, RPLP1, RPLP2, RPN1, RPN2, RPP30, RPP38, RPS10, RPS11, RPS12, RPS13, RPS14, RPS15, RPS15A, RPS16, RPS17, RPS18, RPS19, RPS19BP1, RPS2, RPS20, RPS21, RPS23, RPS24, RPS25,
RPS26, RPS27, RPS27A, RPS28, RPS29, RPS3, RPS3A, RPS4X, RPS4Y1, RPS4Y2, RPS5, RPS6, RPS6KA1, RPS6KA3, RPS6KA4, RPS6KA6, RPS7, RPS8, RPS9, RPSA, RRBP1, RRP12, RRP36, RRS1, RSL1D1,
RSU1, RTCA, RTCB, RTRAF, RUVBL1, RUVBL2, RXRB, S100A10, S100A7, S100A8, S100A9, SACK1D, SACK1H, SACS, SAFB2, SAR1A, SAR1B, SARS1, SART1, SART3, SCAF11, SCAF4, SCAP, SCN3A, SCRIB,
SDAD1, SDCBP, SDCCAG8, SDHA, SDHB, SEC22B, SEC23B, SEC24C, SEC31A, SEC61B, SEPSECS, SEPTIN2, SEPTIN7, SEPTIN9, SERBP1, SERPINB12, SET, SETX, SF1, SF3A1, SF3A2, SF3A3, SF3B1, SF3B2, SF3B3,
SF3B4, SF3B5, SFPQ, SGPL1, SHMT2, SIK2, SIK3, SIPA1, SLC1A3, SLC25A1, SLC25A3, SLC25A5, SLC27A2, SLC2A1, SLC3A2, SLIRP, SLTM, SMAP2, SMARCA4, SMARCA5, SMARCAL1, SMARCC1, SMC2, SMC4, SMCHD1,
SMU1, SMURF2, SNAP23, SND1, SNRNP200, SNRNP40, SNRNP48, SNRNP70, SNRPA, SNRPA1, SNRPB, SNRPB2, SNRPC, SNRPD1, SNRPD2, SNRPD3, SNRPE, SNRPF, SNU13, SNX3, SOX15, SPATS2L, SPR, SPTAN1, SPTBN1,
SQSTM1, SREK1, SRI, SRM, SRP14, SRP9, SRPK1, SRPRA, SRPRB, SRRM1, SRRT, SRSF1, SRSF11, SRSF2, SRSF3, SRSF4, SRSF5, SRSF6, SRSF7, SRSF9, SSB, SSBP1, SSR4, SSRP1, ST13,
STAT5B, STAU1, STIP1, STK10, STK3, STK33, STK4, STMN1, STOM, STON2, STRAP, STUB1, STX4, STXBP3, SUB1, SUGP2, SUMO1, SUPT16H, SUPT4H1, SUPT5H, SUPV3L1, SURF4, SYK, SYMPK, SYNCRIP,
SYNE1, TAF1, TAF15, TAGLN2, TANK, TARDBP, TARS1, TARS2, TBC1D15, TBK1, TBKBP1, TBL2, TCERG1, TCF20, TCP1, TECR, TENT4A, TERF2IP, TEX15, TFAM, TFB2M, TFG, TFPI, TFRC, TGM2,
TGM3, THBS1, THOC2, THRAP3, THUMPD1, TIA1, TIAL1, TJP1, TJP2, TK1, TKT, TLN1, TMED10, TMED2, TMED9, TMEM109, TMEM214, TMEM33, TMPO, TMTC2, TNIK, TNK1, TNK2, TNPO1, TOE1,
TOMM34, TOP1, TOP2A, TOX4, TP53, TP53BP1, TPM3, TPR, TRA2B, TRAF2, TRAF6, TRAP1, TRIM21, TRIM25, TRIM28, TRIM29, TRIM33, TRMT112, TRMT2A, TRMT6, TRMT61A, TRMT61B, TSLIG2, TSLIG3A, TSLIG3B,
TSN, TSR1, TTC9C, TTLL12, TTN, TUBA1B, TUBA1C, TUBA4A, TUBB, TUBB3, TUBB4B, TUBB6, TUFM, TXN, U2AF1, U2AF2, U2SURP, UBA1, UBA52, UBAP2L, UBC, UBE2L3, UBE2M, UBE2N, UBE2NL,
UBL5, UBR4, UCK2, UFL1, UHRF1, ULK3, UNC45A, UPF1, USP10, USP15, USP39, USP7, UTP14A, UTP18, UTP23, UTP3, UTRN, VAMP8, VAPA, VARS1, VARS2, VASP, VCAM1, VCL, VCP,
VDAC1, VDAC2, VIM, VIPAS39, VPS26A, VPS28, VPS33B, VPS35, VTA1, WDR36, XAB2, XIRP1, XPC, XPO1, XPO5, XRCC1, XRCC5, XRCC6, XRN2, YARS1, YARS2, YBEY, YBX1, YBX3, YES1,
YTHDF2, YTHDF3, YWHAB, YWHAE, YWHAG, YWHAH, YWHAQ, YWHAZ, ZC3H11A, ZC3H12A, ZC3H14, ZC3H15, ZC3H4, ZC3HAV1, ZCCHC3, ZCCHC8, ZFP91, ZFR, ZMAT5, ZNF326, ZNF787, ZRANB2, ZW10, ZYX
